ESRRG (estrogen related receptor gamma)
Homo sapiens, ChEA3 tissue library, retina

Content: genes co-expressed with the factor in samples of this tissue

Co-expressed genes (300):
MAP2, RAB3C, GABRB3, PPM1E, TUB, DNM3, SLC35F1, DIRAS2, TRIM2, DOK6, ELMOD1, RUFY3, GDAP1, EPB41, DOP1A, KIF3A, PGBD5, CHRNB2, CAMTA1, WDR17, CNTNAP2, SLC25A12, SYT1, AMPH, ATCAY,
AGAP1, PRKACB, PEX5L, KIFAP3, GABRG2, CLASP1, CNST, FRY, PLEKHM3, NCOA1, MTMR7, VSTM2A, OLFM3, AMER3, DNAJC6, TMCC1, MARK1, PHYHIPL, MAGI3, DNAJC27, NCOA2, MADD, DTX1, CNTN4, ATP8A2,
DENND5B, OXR1, ADCY1, LONRF2, LHFPL4, AKAP11, GRIA3, GPRASP1, CPEB3, ANK2, ANKS1A, DNAJC18, MTURN, KCNIP4, CELF4, SLC8A3, MYT1L, ANK3, CADM2, PELI2, PPFIA2, CAMK2B, HEATR5B, UNC13B, PAIP2B,
KCNK9, CHD5, MDGA2, FAM234B, SNAP91, PLCXD2, ICA1L, ABLIM2, CHGB, DLG2, KCND3, ZNF33A, BTRC, TMEM74, CDKL2, CHN2, TCERG1L, LRRC49, DNM1, ZYG11B, AP3M2, RORA, HIPK1, NRXN2, TNRC6C,
GLT1D1, BRD10, GPBP1, KRT222, GUCY1B1, MTUS1, PTPRN2, BRAF, KCNH2, NECAP1, SETD2, SYP, TMOD2, CILK1, DUSP26, ANKRD17, KLHL8, RGS16, EPHA3, SVOP, ZNF510, AFF2, ARHGAP32, H2AZ2, CACNA2D2,
MGARP, ALMS1, RIMS4, PWWP2A, WDR47, TTBK2, SYT9, BRINP1, NGRN, VPS36, LHFPL3, SNAP25, FAM161B, GRAMD1B, UBR3, ST8SIA3, CCDC177, DPF3, SSX2IP, RUNDC3A, SGIP1, NUDT3, ATP1A3, GLMN, ATP6V1G2,
RNF157, PTPRT, MTMR9, RGS8, FAM168A, NAPB, KIF1B, ASTN1, EPB41L5, EZH1, NAP1L5, PROX1, SCRN1, RIMKLA, FSD1L, AHI1, CTBP2, PCSK2, GAD1, KIF21A, HPCAL4, PROM1, CLASP2, AMIGO1, CBLN1,
FGD4, PCBP3, CPLX2, MARCHF1, GPR162, SCAMP5, TRIB2, PPP1R9A, CLCN4, CAMK1D, DPY19L2P2, SMAP2, RP11-96L14.7, FRMPD1, RP11-554D14.2, TENM1, FBXO21, ANKRD12, JPH3, GABRR2, MOAP1, FGF12, RNF170, ZNF385B, PACSIN1,
TMEM179, TERF2IP, PDE6C, DRD1, RALGAPA1, KIAA0232, RIC8B, SNX10, KAT6A, TOMM70, ATXN7L3B, CASZ1, ADCY8, PSD, ARFGEF1, PDIK1L, MGAT3, C3orf70, ACSL6, TTC3P1, MAP7, PPM1A, ZBTB34, CCSAP, TRAK1,
CYTH1, NSF, TOGARAM1, PPP1R16B, ATP6V1B2, TRPV1, ANKRD46, GLRA2, DRD5, ZC3H6, GPM6B, SPOCK3, ZNF432, UNC13A, LRTM2, SMIM13, RGS7, PTPRN, MYNN, TACR3, LRIT1, BLTP1, GRIK1, SEPTIN4, GAD2,
ADAM22, CCDC191, CALB2, PLCH2, HLF, KCTD7, PCARE, SCAF8, NTNG2, GPATCH11, CKB, RAB11FIP4, SCN8A, SCAPER, GABRG1, CDK14, SLC24A4, ZNF880, BBS4, ACVR2A, DSCAML1, NGB, EML5, MCF2L, TSPAN7,
CPLX3, MAP3K13, CRB1, ZNF540, TULP1, GRIA4, SYBU, SYNGR1, INPP5F, FGF14, TSPYL5, PLPP7, FBXO3, BBS7, CHD9, GNAT2, KCNH7, SV2A, STRBP, KAT2B, ASB8, PCDHGC4, SLC1A2, NAB1, RD3L
